NDFIP1
Homo sapiens, miEAA, miRTarBase mature

microRNAs (6):
hsa-miR-196a-5p hsa-miR-378a-3p hsa-miR-221-3p hsa-miR-15b-5p hsa-miR-30a-5p hsa-miR-19b-3p
